TG(18:2(9Z,12Z)/20:4(8Z,11Z,14Z,17Z)/18:2(9Z,12Z))
Homo sapiens, Harmonizome dataset HMDB Metabolites of Enzymes

Link: http://www.hmdb.ca/metabolites/HMDB52771
Set type: metabolite
Association: protein-metabolite associations by manual literature curation
Measurement: association by literature curation

Genes (34):
- CETP (cholesteryl ester transfer protein)
- PNLIPRP1 (pancreatic lipase related protein 1)
- P4HB (prolyl 4-hydroxylase subunit beta)
- DGAT1 (diacylglycerol O-acyltransferase 1)
- PLB1 (phospholipase B1)
- SLC27A1 (solute carrier family 27 member 1)
- PNPLA4 (patatin like domain 4, phospholipase and triacylglycerol lipase)
- CPT2 (carnitine palmitoyltransferase 2)
- MOGAT3 (monoacylglycerol O-acyltransferase 3)
- CPT1B (carnitine palmitoyltransferase 1B)
- LIPF (lipase F, gastric type)
- LIPE (lipase E, hormone sensitive type)
- LIPC (lipase C, hepatic type)
- APOE (apolipoprotein E)
- LPL (lipoprotein lipase)
- LIPA (lipase A, lysosomal acid type)
- PNLIPRP2 (pancreatic lipase related protein 2 (gene/pseudogene))
- PNPLA3 (patatin like domain 3, 1-acylglycerol-3-phosphate O-acyltransferase)
- APOC3 (apolipoprotein C3)
- DGAT2 (diacylglycerol O-acyltransferase 2)
- APOB (apolipoprotein B)
- CEL (carboxyl ester lipase)
- CPT1A (carnitine palmitoyltransferase 1A)
- APOA4 (apolipoprotein A4)
- LIPG (lipase G, endothelial type)
- PNLIP (pancreatic lipase)
- MOGAT2 (monoacylglycerol O-acyltransferase 2)
- MOGAT1 (monoacylglycerol O-acyltransferase 1)
- MTTP (microsomal triglyceride transfer protein)
- CES1 (carboxylesterase 1)
- CD36 (CD36 molecule (CD36 blood group))
- APOA1 (apolipoprotein A1)
- MGLL (monoglyceride lipase)
- APOA5 (apolipoprotein A5)
